Organism: Mus musculus
Source: Alliance of Genome Resources curated wild-type expression (part 2 of 3)
Aspect: anatomical structure
Further genes annotated only to more specific terms: 5153

Genes expressed here, continued:
- Ugt1a6b: (TS22, RNA in situ) PMID:14681479
- Fars2: (TS22, RNA in situ) PMID:14681479
- Prkar1b: (TS22, RNA in situ) PMID:14681479
- Atp1a1: (TS22, RNA in situ) PMID:14681479
- Cdh11: (TS22, RNA in situ) PMID:14681479
- Acat2: (TS22, RNA in situ) PMID:14681479
- Msn: (TS23, RNA in situ) PMID:21267068
- Nme2: (TS22, RNA in situ) PMID:14681479
- Pcdh17: (TS22, RNA in situ) PMID:14681479
- Syt13: (TS22, RNA in situ) PMID:14681479
- Gpam (glycerol-3-phosphate acyltransferase, mitochondrial): (TS22, RNA in situ) PMID:14681479
- Strn4: (TS23, RNA in situ) PMID:21267068
- Pitx1: (TS22, RNA in situ) PMID:14681479
- Fzd1: (TS22, RNA in situ) PMID:14681479
- Ndufb10: (TS22, RNA in situ) PMID:14681479
- Zfp422: (TS23, RNA in situ) PMID:21267068
- Lta4h: (TS22, RNA in situ) PMID:14681479
- Cyp3a11: (TS22, RNA in situ) PMID:14681479
- Pkia: (TS22, RNA in situ) PMID:14681479
- Snw1: (TS22, RNA in situ) PMID:14681479
- Foxj1: (TS22, RNA in situ) PMID:14681479
- Lhx4: (TS22, RNA in situ) PMID:14681479
- Dtymk: (TS22, RNA in situ) PMID:14681479
- Chrd: (TS22, RNA in situ) PMID:14681479
- Pmm2: (TS22, RNA in situ) PMID:14681479
- Svop: (TS22, RNA in situ) PMID:14681479
- Epcam: (TS22, RNA in situ) PMID:14681479
- Gucy1b1: (TS22, RNA in situ) PMID:14681479
- Fzd2: (TS22, RNA in situ) PMID:14681479
- Cdo1: (TS22, RNA in situ) PMID:14681479
- Ncoa6: (TS22, RNA in situ) PMID:14681479
- Ca15: (TS22, RNA in situ) PMID:14681479
- Rbm11: (TS22, RNA in situ) PMID:14681479
- Mgat4a: (TS22, RNA in situ) PMID:14681479
- Gpr88: (TS22, RNA in situ) PMID:14681479
- Prkaca: (TS22, RNA in situ) PMID:14681479
- Atp6v1b1 (ATPase, H+ transporting, lysosomal V1 subunit B1): (TS22, RNA in situ) PMID:14681479
- Tgds: (TS22, RNA in situ) PMID:14681479
- Hoxd11: (TS22, RNA in situ) PMID:14681479
- Myb: (TS22, RNA in situ) PMID:14681479
- Adcy9: (TS22, RNA in situ) PMID:14681479
- Rora: (TS22, RNA in situ) PMID:14681479
- Gcnt2: (TS22, RNA in situ) PMID:14681479
- Slc6a8 (solute carrier family 6 (neurotransmitter transporter, creatine), member 8): (TS22, RNA in situ) PMID:14681479
- Lancl1: (TS22, RNA in situ) PMID:14681479
- Ubr4: (TS22, RNA in situ) PMID:14681479
- Acadl: (TS22, RNA in situ) PMID:14681479
- Echs1 (enoyl Coenzyme A hydratase, short chain, 1, mitochondrial): (TS22, RNA in situ) PMID:14681479
- Fyn (Fyn proto-oncogene, Src family tyrosine kinase): (TS22, RNA in situ) PMID:14681479
- Gclc: (TS22, RNA in situ) PMID:14681479
- Map2k3: (TS22, RNA in situ) PMID:14681479
- Irx3: (TS17, RNA in situ) PMID:9817915; (TS22, RNA in situ) PMID:14681479; 2 more
- Tecr: (TS22, RNA in situ) PMID:14681479
- Pole3: (TS22, RNA in situ) PMID:14681479
- Hars1: (TS22, RNA in situ) PMID:14681479
- Lhx8: (TS22, RNA in situ) PMID:14681479
- Bicral: (TS22, RNA in situ) PMID:14681479
- Eci2: (TS22, RNA in situ) PMID:14681479
- Pde8b: (TS22, RNA in situ) PMID:14681479
- Gas1: (TS22, RNA in situ) PMID:14681479
- Tsnax: (TS23, RNA in situ) PMID:21267068
- Glud1: (TS22, RNA in situ) PMID:14681479
- Dnah11: (TS28, knock-in reporter) PMID:26909801
- Syt7 (synaptotagmin VII): (TS22, RNA in situ) PMID:14681479
- Mettl2: (TS22, RNA in situ) PMID:14681479
- Pnliprp1 (pancreatic lipase related protein 1): (TS22, RNA in situ) PMID:14681479
- Rpn1: (TS22, RNA in situ) PMID:14681479
- Bdnf: (TS22, RNA in situ) PMID:14681479
- Cemip2: (TS22, RNA in situ) PMID:14681479
- Dolpp1: (TS22, RNA in situ) PMID:14681479
- Gpx6: (TS22, RNA in situ) PMID:14681479
- Gstm2 (glutathione S-transferase, mu 2): (TS22, RNA in situ) PMID:14681479
- Maz: (TS22, RNA in situ) PMID:14681479
- Cars1: (TS22, RNA in situ) PMID:14681479
- Ror1: (TS22, RNA in situ) PMID:14681479
- Hadha: (TS22, RNA in situ) PMID:14681479
- Polr2a: (TS22, RNA in situ) PMID:14681479
- Ugp2: (TS22, RNA in situ) PMID:14681479
- Atp8a1 (ATPase phospholipid transporting 8A1): (TS22, RNA in situ) PMID:14681479
- Uqcrc1 (ubiquinol-cytochrome c reductase core protein 1): (TS22, RNA in situ) PMID:14681479
- Pold3 (polymerase (DNA-directed), delta 3, accessory subunit): (TS22, RNA in situ) PMID:14681479
- Kpna2: (TS22, RNA in situ) PMID:14681479
- Hk1: (TS22, RNA in situ) PMID:14681479
- Idh3g: (TS22, RNA in situ) PMID:14681479
- Slc25a46 (solute carrier family 25, member 46): (TS22, RNA in situ) PMID:14681479
- Enpp2 (ectonucleotide pyrophosphatase/phosphodiesterase 2): (TS22, RNA in situ) PMID:14681479
- Prkca (protein kinase C, alpha): (TS22, RNA in situ) PMID:14681479
- Gsc: (TS22, RNA in situ) PMID:14681479
- Mtap: (TS22, RNA in situ) PMID:14681479
- Nr2f6 (nuclear receptor subfamily 2, group F, member 6): (TS22, RNA in situ) PMID:14681479
- Hyal3: (TS22, RNA in situ) PMID:14681479
- Bmpr1a: (TS22, RNA in situ) PMID:14681479
- Esco2: (TS22, RNA in situ) PMID:14681479
- Tcf7l2: (TS22, RNA in situ) PMID:14681479
- G6pc3: (TS22, RNA in situ) PMID:14681479
- Plpp1: (TS22, RNA in situ) PMID:14681479
- Slc26a2: (TS22, RNA in situ) PMID:14681479; (TS23, RNA in situ) PMID:21267068
- Adcy5: (TS22, RNA in situ) PMID:14681479
- Lynx1: (TS22, RNA in situ) PMID:14681479
- Bckdhb: (TS22, RNA in situ) PMID:14681479
- Polr2g: (TS22, RNA in situ) PMID:14681479
- Ndufs6: (TS22, RNA in situ) PMID:14681479
- Prodh2: (TS22, RNA in situ) PMID:14681479
- Pcyt1b (phosphate cytidylyltransferase 1, choline, beta isoform): (TS22, RNA in situ) PMID:14681479
- Penk: (TS22, RNA in situ) PMID:14681479
- Acadsb (acyl-Coenzyme A dehydrogenase, short/branched chain): (TS22, RNA in situ) PMID:14681479
- Gpt2: (TS22, RNA in situ) PMID:14681479
- Snhg8: (TS22, RNA in situ) PMID:14681479
- Ckb: (TS22, RNA in situ) PMID:14681479
- Mapk1: (TS22, RNA in situ) PMID:14681479
- Cdk1: (TS22, RNA in situ) PMID:14681479
- Sema3c: (TS22, RNA in situ) PMID:14681479
- Sdha: (TS22, RNA in situ) PMID:14681479
- Nedd4: (TS23, RNA in situ) PMID:21267068
- Hap1: (TS22, RNA in situ) PMID:14681479
- Pi4k2a: (TS22, RNA in situ) PMID:14681479
- Gstt1 (glutathione S-transferase, theta 1): (TS22, RNA in situ) PMID:14681479
- Polr3e: (TS22, RNA in situ) PMID:14681479
- Calb2: (TS22, RNA in situ) PMID:14681479
- Gpx1: (TS22, RNA in situ) PMID:14681479
- Jade3: (TS22, RNA in situ) PMID:14681479
- Psmc3: (TS22, RNA in situ) PMID:14681479
- Ptdss1: (TS22, RNA in situ) PMID:14681479
- Acaca (acetyl-Coenzyme A carboxylase alpha): (TS22, RNA in situ) PMID:14681479
- Pold4: (TS22, RNA in situ) PMID:14681479
- Twf2: (TS22, RNA in situ) PMID:14681479
- Slc35c1: (TS22, RNA in situ) PMID:14681479
- Polr2h: (TS22, RNA in situ) PMID:14681479
- Col26a1: (TS23, RNA in situ) PMID:21267068
- Drd1: (TS22, RNA in situ) PMID:14681479
- Galnt3: (TS22, RNA in situ) PMID:14681479
- Phyh: (TS22, RNA in situ) PMID:14681479
- Extl3: (TS22, RNA in situ) PMID:14681479
- Aldh1a3: (TS22, RNA in situ) PMID:14681479
- Tacr3 (tachykinin receptor 3): (TS22, RNA in situ) PMID:14681479
- Qtrt1: (TS22, RNA in situ) PMID:14681479
- Slc13a1: (TS22, RNA in situ) PMID:14681479
- Spdef: (TS22, RNA in situ) PMID:14681479
- Pura: (TS22, RNA in situ) PMID:14681479
- Ctps2: (TS22, RNA in situ) PMID:14681479
- Pofut2: (TS22, RNA in situ) PMID:14681479
- Hgf: (TS22, RNA in situ) PMID:14681479; (TS21, RNA in situ) PMID:28758209
- Akr1c6: (TS23, RNA in situ) PMID:21267068; (TS22, RNA in situ) PMID:14681479
- Ifit2: (TS22, RNA in situ) PMID:14681479
- Atp6v1c1: (TS22, RNA in situ) PMID:14681479
- Ndufs2: (TS22, RNA in situ) PMID:14681479
- Ldha: (TS22, RNA in situ) PMID:14681479
- Akap8: (TS22, RNA in situ) PMID:14681479
- Pcyt2: (TS22, RNA in situ) PMID:14681479
- Ucp2: (TS22, RNA in situ) PMID:14681479
- Adcy1: (TS22, RNA in situ) PMID:14681479
- Tkt: (TS22, RNA in situ) PMID:14681479
- Calcb: (TS22, RNA in situ) PMID:14681479
- Sv2c: (TS22, RNA in situ) PMID:14681479
- Rtn2: (TS22, RNA in situ) PMID:14681479
- Ddx5: (TS22, RNA in situ) PMID:14681479
- Nos3: (TS22, RNA in situ) PMID:14681479
- E2f3: (TS22, RNA in situ) PMID:14681479
- Fuca2: (TS22, RNA in situ) PMID:14681479
- Glrx2: (TS22, RNA in situ) PMID:14681479
- Tars1: (TS22, RNA in situ) PMID:14681479
- Smad1: (TS22, RNA in situ) PMID:14681479
- Sv2a: (TS22, RNA in situ) PMID:14681479
- Mettl8: (TS23, RNA in situ) PMID:21267068
- Nudc: (TS22, RNA in situ) PMID:14681479
- Zbtb18: (TS22, RNA in situ) PMID:14681479
- Uqcrq: (TS22, RNA in situ) PMID:14681479
- Pds5a: (TS22, RNA in situ) PMID:14681479
- Adcy7: (TS22, RNA in situ) PMID:14681479
- Aldh18a1: (TS22, RNA in situ) PMID:14681479
- Scd2: (TS22, RNA in situ) PMID:14681479
- Fdft1: (TS22, RNA in situ) PMID:14681479
- Uqcrh: (TS22, RNA in situ) PMID:14681479
- mt-Atp6: (TS22, RNA in situ) PMID:14681479
- Gcat: (TS22, RNA in situ) PMID:14681479
- Fzd3: (TS22, RNA in situ) PMID:14681479
- Fgfr4: (TS22, RNA in situ) PMID:14681479
- Aspa: (TS22, RNA in situ) PMID:14681479
- Rdh10: (TS22, RNA in situ) PMID:14681479
- Camk2g (calcium/calmodulin-dependent protein kinase II gamma): (TS22, RNA in situ) PMID:14681479
- Rpn2: (TS22, RNA in situ) PMID:14681479
- Dip2a (disco interacting protein 2 homolog A): (TS22, RNA in situ) PMID:14681479
- Chd2: (TS22, RNA in situ) PMID:14681479
- Mgat2: (TS22, RNA in situ) PMID:14681479
- Ccna2: (TS22, RNA in situ) PMID:14681479
- Tle3: (TS22, RNA in situ) PMID:14681479
- Spast: (TS22, RNA in situ) PMID:14681479
- Ctdsp2: (TS23, RNA in situ) PMID:21267068
- Suox: (TS22, RNA in situ) PMID:14681479
- Kyat1: (TS22, RNA in situ) PMID:14681479
- Rara: (TS22, RNA in situ) PMID:14681479
- Ntm (neurotrimin): (TS22, RNA in situ) PMID:14681479
- Pank4: (TS22, RNA in situ) PMID:14681479
- Gpi1 (glucose-6-phosphate isomerase 1): (TS22, RNA in situ) PMID:14681479
- Gm20186: (TS22, RNA in situ) PMID:14681479
- P4hb: (TS22, RNA in situ) PMID:14681479
- Actc1: (TS22, RNA in situ) PMID:14681479
- Kitl: (TS22, RNA in situ) PMID:14681479
- Mki67: (TS22, RNA in situ) PMID:14681479
- Prmt2: (TS22, RNA in situ) PMID:14681479
- Qars1: (TS22, RNA in situ) PMID:14681479
- Phgdh: (TS22, RNA in situ) PMID:14681479
- Ca13: (TS22, RNA in situ) PMID:14681479
- Apoe: (TS22, RNA in situ) PMID:14681479
- Hs6st1: (TS22, RNA in situ) PMID:14681479
- Prrx1: (TS22, RNA in situ) PMID:14681479
- Foxa1 (forkhead box A1): (TS22, RNA in situ) PMID:14681479
- Inmt: (TS22, RNA in situ) PMID:14681479
- Nfib (nuclear factor I/B): (TS22, RNA in situ) PMID:14681479
- Reln: (TS22, RNA in situ) PMID:14681479
- Lypla2: (TS22, RNA in situ) PMID:14681479
- Ptgds: (TS22, RNA in situ) PMID:14681479
- Mtmr1: (TS22, RNA in situ) PMID:14681479
- Stil: (TS22, RNA in situ) PMID:14681479
- Atp5f1d: (TS22, RNA in situ) PMID:14681479
- Ndufs5: (TS22, RNA in situ) PMID:14681479
- Slc1a5: (TS22, RNA in situ) PMID:14681479
- Gja1 (gap junction protein, alpha 1): (TS22, RNA in situ) PMID:14681479
- Nsd2: (TS22, RNA in situ) PMID:14681479
- Nek6: (TS22, RNA in situ) PMID:14681479
- Tacr1: (TS22, RNA in situ) PMID:14681479
- Oxsm (3-oxoacyl-ACP synthase, mitochondrial): (TS22, RNA in situ) PMID:14681479
- Pla2g4e: (TS22, RNA in situ) PMID:14681479
- Bub1b: (TS22, RNA in situ) PMID:14681479
- Pla2g2e: (TS22, RNA in situ) PMID:14681479
- Mthfd1: (TS22, RNA in situ) PMID:14681479
- Aldh7a1: (TS22, RNA in situ) PMID:14681479
- Eno3: (TS22, RNA in situ) PMID:14681479
- Alg8: (TS22, RNA in situ) PMID:14681479
- Map4k3: (TS22, RNA in situ) PMID:14681479
- Cox5b: (TS22, RNA in situ) PMID:14681479
- Cpt1c: (TS22, RNA in situ) PMID:14681479
- Vars1: (TS22, RNA in situ) PMID:14681479
- Kcnj15 (potassium inwardly-rectifying channel, subfamily J, member 15): (TS22, RNA in situ) PMID:14681479
- Pfkfb4: (TS22, RNA in situ) PMID:14681479
- Kremen1 (kringle containing transmembrane protein 1): (TS22, RNA in situ) PMID:14681479
- Lztr1: (TS22, RNA in situ) PMID:14681479
- Slc26a7: (TS22, RNA in situ) PMID:14681479
- Acad8: (TS22, RNA in situ) PMID:14681479
- Aldh3a2 (aldehyde dehydrogenase family 3, subfamily A2): (TS22, RNA in situ) PMID:14681479
- Nrip1: (TS22, RNA in situ) PMID:14681479
- Slc35f2 (solute carrier family 35, member F2): (TS22, RNA in situ) PMID:14681479
- Papss1: (TS22, RNA in situ) PMID:14681479
- Nudt2: (TS22, RNA in situ) PMID:14681479
- Ahcyl1: (TS22, RNA in situ) PMID:14681479
- Trim25: (TS22, RNA in situ) PMID:14681479
- Septin5: (TS22, RNA in situ) PMID:14681479
- Rpe: (TS22, RNA in situ) PMID:14681479
- Cth: (TS22, RNA in situ) PMID:14681479
- Zfand5: (TS22, RNA in situ) PMID:14681479
- Akna: (TS22, RNA in situ) PMID:14681479
- Alg13: (TS22, RNA in situ) PMID:14681479
- C1galt1: (TS22, RNA in situ) PMID:14681479
- Wnt11: (TS22, RNA in situ) PMID:14681479
- Smc3: (TS22, RNA in situ) PMID:14681479
- Rfk: (TS22, RNA in situ) PMID:14681479
- Lhx9: (TS22, RNA in situ) PMID:14681479
- Fgf5: (TS22, RNA in situ) PMID:14681479
- Bdh2: (TS22, RNA in situ) PMID:14681479
- Manba: (TS22, RNA in situ) PMID:14681479
- Kif5b: (TS22, RNA in situ) PMID:14681479
- Acot2: (TS22, RNA in situ) PMID:14681479
- Smc2: (TS22, RNA in situ) PMID:14681479
- Plcb3: (TS22, RNA in situ) PMID:14681479
- Epha3: (TS22, RNA in situ) PMID:14681479
- Sod1 (superoxide dismutase 1, soluble): (TS22, RNA in situ) PMID:14681479
- Dhrs3: (TS22, RNA in situ) PMID:14681479
- Pde2a (phosphodiesterase 2A, cGMP-stimulated): (TS22, RNA in situ) PMID:14681479
- Hsd3b6: (TS22, RNA in situ) PMID:14681479
- Atp6v0a1: (TS22, RNA in situ) PMID:14681479
- Gsn: (TS22, RNA in situ) PMID:14681479
- Mboat1: (TS22, RNA in situ) PMID:14681479
- Kifc1: (TS22, RNA in situ) PMID:14681479
- Gnpat: (TS22, RNA in situ) PMID:14681479
- Cant1: (TS22, RNA in situ) PMID:14681479
- Gstp1: (TS22, RNA in situ) PMID:14681479
- Trib2: (TS22, RNA in situ) PMID:14681479
- Pola2: (TS22, RNA in situ) PMID:14681479
- Pax7: (TS22, RNA in situ) PMID:14681479
- Nfrkb: (TS22, RNA in situ) PMID:14681479
- Pisd: (TS22, RNA in situ) PMID:14681479
- Gbp2: (TS22, RNA in situ) PMID:14681479
- Nkx2-4: (TS22, RNA in situ) PMID:14681479
- Hdc: (TS22, RNA in situ) PMID:14681479
- Pik3r1: (TS22, RNA in situ) PMID:14681479
- Bub1: (TS22, RNA in situ) PMID:14681479
- Polr1c: (TS22, RNA in situ) PMID:14681479
- Idi1: (TS22, RNA in situ) PMID:14681479
- Zbtb16: (TS22, RNA in situ) PMID:14681479
- Hkdc1: (TS22, RNA in situ) PMID:14681479
- Fads1: (TS22, RNA in situ) PMID:14681479
- Ndufa10: (TS22, RNA in situ) PMID:14681479
- Gpx3: (TS22, RNA in situ) PMID:14681479
- Galk1: (TS22, RNA in situ) PMID:14681479
- Dlx2: (TS22, RNA in situ) PMID:14681479
- Wnt16: (TS22, RNA in situ) PMID:14681479
- Urod: (TS22, RNA in situ) PMID:14681479
- Ehmt2: (TS22, RNA in situ) PMID:14681479
- Gpx4: (TS22, RNA in situ) PMID:14681479
- Qdpr: (TS22, RNA in situ) PMID:14681479
- Tbr1: (TS22, RNA in situ) PMID:14681479
- Sh3bgr: (TS22, RNA in situ) PMID:14681479
- Otx2: (TS22, RNA in situ) PMID:14681479
- Bmi1: (TS22, RNA in situ) PMID:14681479
- Iars1: (TS22, RNA in situ) PMID:14681479
- Degs1: (TS22, RNA in situ) PMID:14681479
- Txnip: (TS22, RNA in situ) PMID:14681479
- Jam2: (TS22, RNA in situ) PMID:14681479
- Foxj2: (TS22, RNA in situ) PMID:14681479
- Map2k6 (mitogen-activated protein kinase kinase 6): (TS22, RNA in situ) PMID:14681479
- Pla2g4a: (TS22, RNA in situ) PMID:14681479
- Gnai2: (TS22, RNA in situ) PMID:14681479
- Marcksl1: (TS22, RNA in situ) PMID:14681479
- Slc5a3: (TS22, RNA in situ) PMID:14681479
- Crls1: (TS22, RNA in situ) PMID:14681479
- Pcx: (TS22, RNA in situ) PMID:14681479
- Gtf2h2 (general transcription factor II H, polypeptide 2): (TS22, RNA in situ) PMID:14681479
- Map3k12: (TS22, RNA in situ) PMID:14681479
- Atp6v0a4: (TS22, RNA in situ) PMID:14681479
- Gmppb: (TS22, RNA in situ) PMID:14681479
- Notch2: (TS23, RNA in situ) PMID:21267068
- Atf5: (TS22, RNA in situ) PMID:14681479
- Pla2g12a: (TS22, RNA in situ) PMID:14681479
- Hpd: (TS22, RNA in situ) PMID:14681479
- Gpx7: (TS22, RNA in situ) PMID:14681479
- Mis18a: (TS22, RNA in situ) PMID:14681479
- Gata3: (TS22, RNA in situ) PMID:14681479
- App: (TS22, RNA in situ) PMID:14681479
- Cyp4f13: (TS22, RNA in situ) PMID:14681479
- Pklr: (TS22, RNA in situ) PMID:14681479
- Dtd1: (TS22, RNA in situ) PMID:14681479
- Mmp15: (TS22, RNA in situ) PMID:14681479
- Igf2: (TS22, RNA in situ) PMID:14681479; (TS23, RNA in situ) PMID:21267068
- Lmo2: (TS22, RNA in situ) PMID:14681479
- Ap2b1: (TS22, RNA in situ) PMID:14681479
- Pygl: (TS22, RNA in situ) PMID:14681479
- Coxfa4: (TS22, RNA in situ) PMID:14681479
- Ctnna2: (TS22, RNA in situ) PMID:14681479
- Csl: (TS22, RNA in situ) PMID:14681479
- Pigp: (TS22, RNA in situ) PMID:14681479
- Plpp2: (TS22, RNA in situ) PMID:14681479
- Lalba (lactalbumin, alpha): (TS22, RNA in situ) PMID:14681479
- Dnmt1: (TS22, RNA in situ) PMID:14681479
- Dnmt3l: (TS22, RNA in situ) PMID:14681479
- Npr2: (TS22, RNA in situ) PMID:14681479
- Rpia: (TS22, RNA in situ) PMID:14681479
- Ak3: (TS22, RNA in situ) PMID:14681479
- Farsa: (TS22, RNA in situ) PMID:14681479
- Polr2i: (TS22, RNA in situ) PMID:14681479
- Ppa1: (TS22, RNA in situ) PMID:14681479
- S100a10 (S100 calcium binding protein A10 (calpactin)): (TS22, RNA in situ) PMID:14681479
- Pla2g15 (phospholipase A2, group XV): (TS22, RNA in situ) PMID:14681479
- Efna3: (TS22, RNA in situ) PMID:14681479
- Itsn1: (TS22, RNA in situ) PMID:14681479
- Ces1c: (TS22, RNA in situ) PMID:14681479
- Rcn1: (TS23, RNA in situ) PMID:21267068
- Trip13: (TS22, RNA in situ) PMID:14681479
- Pfkfb2: (TS22, RNA in situ) PMID:14681479
- Ugt2b34: (TS22, RNA in situ) PMID:14681479
- Cnih3: (TS22, RNA in situ) PMID:14681479
- Hmgn1: (TS22, RNA in situ) PMID:14681479
- Twf1: (TS22, RNA in situ) PMID:14681479
- Hepacam: (TS22, RNA in situ) PMID:14681479
- Ets1: (TS22, RNA in situ) PMID:14681479
- Stk26: (TS22, RNA in situ) PMID:14681479
- Pik3cb: (TS22, RNA in situ) PMID:14681479
- Ca10 (carbonic anhydrase 10): (TS22, RNA in situ) PMID:14681479
- Ube3b: (TS22, RNA in situ) PMID:14681479
- Abracl: (TS22, RNA in situ) PMID:14681479
- Treh: (TS22, RNA in situ) PMID:14681479
- Helz2: (TS22, RNA in situ) PMID:14681479
- Synj1: (TS22, RNA in situ) PMID:14681479
- Pla2g4b: (TS22, RNA in situ) PMID:14681479
- Dnajb9: (TS22, RNA in situ) PMID:14681479
- Nrtn: (TS22, RNA in situ) PMID:14681479
- Dzip1: (TS23, RNA in situ) PMID:21267068
- Mecp2 (methyl CpG binding protein 2): (TS22, RNA in situ) PMID:14681479
- Mdh2: (TS22, RNA in situ) PMID:14681479
- Ccnl2: (TS22, RNA in situ) PMID:14681479
- Ap2m1: (TS22, RNA in situ) PMID:14681479
- Rad21: (TS22, RNA in situ) PMID:14681479
- Atp7b: (TS22, RNA in situ) PMID:14681479
- Mat2b: (TS22, RNA in situ) PMID:14681479
- Mthfs: (TS22, RNA in situ) PMID:14681479
- Rrm1 (ribonucleotide reductase M1): (TS22, RNA in situ) PMID:14681479
- Gsto2: (TS22, RNA in situ) PMID:14681479
- Eva1c: (TS22, RNA in situ) PMID:14681479
- Ddc: (TS22, RNA in situ) PMID:14681479
- Drg1: (TS22, RNA in situ) PMID:14681479
- Tnni3: (TS22, RNA in situ) PMID:14681479
- Pnpo: (TS22, RNA in situ) PMID:14681479
- Ldhb: (TS22, RNA in situ) PMID:14681479
- Uck1: (TS22, RNA in situ) PMID:14681479
- Pla2g10: (TS22, RNA in situ) PMID:14681479
- Gmpr2: (TS22, RNA in situ) PMID:14681479
- Tgif2: (TS22, RNA in situ) PMID:14681479
- Icmt: (TS22, RNA in situ) PMID:14681479
- Ganab: (TS22, RNA in situ) PMID:14681479
- Siah1b: (TS22, RNA in situ) PMID:14681479
- Suv39h2: (TS22, RNA in situ) PMID:14681479
- Fdps: (TS22, RNA in situ) PMID:14681479
- Cdh5: (TS22, RNA in situ) PMID:14681479
- Dars2: (TS22, RNA in situ) PMID:14681479
- Nme6: (TS22, RNA in situ) PMID:14681479
- Pex14: (TS22, RNA in situ) PMID:14681479
- Gtf2e1 (general transcription factor II E, polypeptide 1 (alpha subunit)): (TS22, RNA in situ) PMID:14681479
- Slc22a17 (solute carrier family 22 (organic cation transporter), member 17): (TS22, RNA in situ) PMID:14681479
- Dmrta2: (TS22, RNA in situ) PMID:14681479
- Lap3 (leucine aminopeptidase 3): (TS22, RNA in situ) PMID:14681479
- Anxa11: (TS22, RNA in situ) PMID:14681479
- Pold1: (TS22, RNA in situ) PMID:14681479
- Prpf40a: (TS22, RNA in situ) PMID:14681479
- Npepps (aminopeptidase puromycin sensitive): (TS22, RNA in situ) PMID:14681479
- Cbr3 (carbonyl reductase 3): (TS22, RNA in situ) PMID:14681479
- Auts2: (TS22, RNA in situ) PMID:14681479
- Kif11: (TS22, RNA in situ) PMID:14681479
- Sod2 (superoxide dismutase 2, mitochondrial): (TS22, RNA in situ) PMID:14681479
- Cdh8: (TS22, RNA in situ) PMID:14681479
- Atp5pf: (TS22, RNA in situ) PMID:14681479
- Nfix: (TS22, RNA in situ) PMID:14681479
- Plcd3: (TS22, RNA in situ) PMID:14681479
- Sdhc: (TS22, RNA in situ) PMID:14681479
- Cbr2: (TS22, RNA in situ) PMID:14681479
- Dkk4: (TS22, RNA in situ) PMID:14681479
- Ube3c: (TS22, RNA in situ) PMID:14681479
- Pde4a: (TS22, RNA in situ) PMID:14681479
- Uchl1: (TS22, RNA in situ) PMID:14681479
- Slc39a1: (TS22, RNA in situ) PMID:14681479
- Kcne2: (TS22, RNA in situ) PMID:14681479
- Enc1: (TS22, RNA in situ) PMID:14681479
- Chkb: (TS22, RNA in situ) PMID:14681479
- Ephb6: (TS22, RNA in situ) PMID:14681479
- Ptgs1: (TS22, RNA in situ) PMID:14681479
- Map2k4: (TS22, RNA in situ) PMID:14681479
- Epha7: (TS22, RNA in situ) PMID:14681479
- Adamts1: (TS22, RNA in situ) PMID:14681479
- Apobec3: (TS22, RNA in situ) PMID:14681479
- Supt16: (TS22, RNA in situ) PMID:14681479
- Nfia: (TS22, RNA in situ) PMID:14681479
- Ptges (prostaglandin E synthase): (TS22, RNA in situ) PMID:14681479
- Tcf7l1: (TS22, RNA in situ) PMID:14681479
- Wars1 (tryptophanyl-tRNA synthetase1): (TS22, RNA in situ) PMID:14681479
- Pde4d: (TS22, RNA in situ) PMID:14681479
- Dlat: (TS22, RNA in situ) PMID:14681479
- Farsb: (TS22, RNA in situ) PMID:14681479
- Sdhd: (TS22, RNA in situ) PMID:14681479
- Gsx1: (TS22, RNA in situ) PMID:14681479
- Igsf5: (TS22, RNA in situ) PMID:14681479
- Aars1 (alanyl-tRNA synthetase 1): (TS22, RNA in situ) PMID:14681479
- Idh3a: (TS22, RNA in situ) PMID:14681479
- Ide: (TS22, RNA in situ) PMID:14681479
- Rhoj: (TS23, RNA in situ) PMID:21267068
- Ube4b: (TS22, RNA in situ) PMID:14681479
- Ndufa6: (TS22, RNA in situ) PMID:14681479
- Cdk2: (TS22, RNA in situ) PMID:14681479
- Lars1: (TS22, RNA in situ) PMID:14681479
- Gdi2: (TS22, RNA in situ) PMID:14681479
- Zfp36l1: (TS23, RNA in situ) PMID:21267068
- Zfp655: (TS22, RNA in situ) PMID:14681479
- Maoa: (TS22, RNA in situ) PMID:14681479
- Adcy4 (adenylate cyclase 4): (TS22, RNA in situ) PMID:14681479
- Akr1a1: (TS22, RNA in situ) PMID:14681479
- Cdk5 (cyclin dependent kinase 5): (TS22, RNA in situ) PMID:14681479
- Wapl (WAPL cohesin release factor): (TS22, RNA in situ) PMID:14681479
- Csnk2a1: (TS22, RNA in situ) PMID:14681479
- Ctps1: (TS22, RNA in situ) PMID:14681479
- B4gat1: (TS22, RNA in situ) PMID:14681479
- Ptprd: (TS22, RNA in situ) PMID:14681479
- Agpat5: (TS22, RNA in situ) PMID:14681479
- Prim2: (TS22, RNA in situ) PMID:14681479
- Prdx6b: (TS22, RNA in situ) PMID:14681479
- Thtpa: (TS22, RNA in situ) PMID:14681479
- Avp: (TS22, RNA in situ) PMID:14681479
- Tmod3: (TS22, RNA in situ) PMID:14681479
- Atp1b3: (TS22, RNA in situ) PMID:14681479
- Acot3 (acyl-CoA thioesterase 3): (TS22, RNA in situ) PMID:14681479
- Ppcdc: (TS22, RNA in situ) PMID:14681479
- Cdk4: (TS22, RNA in situ) PMID:14681479
- Alox12e: (TS22, RNA in situ) PMID:14681479
- Tesk2: (TS22, RNA in situ) PMID:14681479
- Pde7a: (TS22, RNA in situ) PMID:14681479
- Abcg1: (TS22, RNA in situ) PMID:14681479
- Acsl5: (TS22, RNA in situ) PMID:14681479
- Ctnna1: (TS22, RNA in situ) PMID:14681479
- Btf3l4: (TS22, RNA in situ) PMID:14681479
- Ywhae: (TS22, RNA in situ) PMID:14681479
- Mboat2: (TS22, RNA in situ) PMID:14681479
- Efna1: (TS22, RNA in situ) PMID:14681479
- Acaa1a: (TS22, RNA in situ) PMID:14681479
- Cpd: (TS22, RNA in situ) PMID:14681479
- H2bc4: (TS22, RNA in situ) PMID:14681479
- Prc1 (protein regulator of cytokinesis 1): (TS22, RNA in situ) PMID:14681479
- Phb2: (TS22, RNA in situ) PMID:14681479
- Stmn3: (TS22, RNA in situ) PMID:14681479
- Pglyrp1: (TS22, RNA in situ) PMID:14681479
- Atp6v1h (ATPase, H+ transporting, lysosomal V1 subunit H): (TS22, RNA in situ) PMID:14681479
- Hagh: (TS22, RNA in situ) PMID:14681479
- Hs3st3b1: (TS22, RNA in situ) PMID:14681479
- Adsl: (TS22, RNA in situ) PMID:14681479
- Homer1: (TS22, RNA in situ) PMID:14681479
- Mageh1: (TS22, RNA in situ) PMID:14681479
- Blvrb: (TS22, RNA in situ) PMID:14681479
- Got2: (TS22, RNA in situ) PMID:14681479
- Fam114a2: (TS22, RNA in situ) PMID:14681479
- Pomgnt1: (TS22, RNA in situ) PMID:14681479
- Fasn (fatty acid synthase): (TS22, RNA in situ) PMID:14681479
- Tmem176b: (TS22, RNA in situ) PMID:14681479
- Nr2f2: (TS22, RNA in situ) PMID:14681479
- Hand1: (TS22, RNA in situ) PMID:14681479
- Pds5b: (TS22, RNA in situ) PMID:14681479
- Nfs1: (TS22, RNA in situ) PMID:14681479
- Mapk6: (TS22, RNA in situ) PMID:14681479

Structure: respiratory system
Identifier: EMAPA:16727
Parent terms: is a organ system; part of visceral organ system
Child terms with annotated genes: lung (6311); respiratory tract (2251); arytenoid swelling pre-cartilage condensation (3); larynx (819); bronchus (794); respiratory system epithelium (812); paranasal sinus (7); respiratory system muscle (33); respiratory system mesenchyme (486); respiratory system connective tissue (182); respiratory system vascular element (206); respiratory system mucosa (3)
